Organism: Drosophila melanogaster
Source: Gene Ontology annotations
Aspect: molecular function
Evidence codes: IBA biological aspect of ancestor; ISS sequence or structural similarity

Genes annotated directly (1):
- CG11594 (uncharacterized protein): enables, ISS; IBA

GO term: D-ribulokinase activity
Catalysis of the reaction: ATP + D-ribulose = ADP + D-ribulose 5-phosphate.
Identifier: GO:0019150
Parent terms: is a phosphotransferase activity, alcohol group as acceptor; is a carbohydrate kinase activity
